GO term: negative regulation of oocyte development
Species: Homo sapiens
Database: Gene Ontology annotations
Description: Any process that decreases the rate or extent of the process whose specific outcome is the progression of an oocyte over time, from initial commitment of the cell to its specific fate, to the fully functional differentiated cell.
Identifier: GO:0060283
Parent terms: is a negative regulation of cell development; is a regulation of oocyte development; is a negative regulation of reproductive process
Regulates: negatively regulates oocyte development
Aspect: biological process
Evidence codes: IMP mutant phenotype

Genes annotated directly (1):
- IGF1 (insulin like growth factor 1): involved in, IMP PMID:21543511
